Organism: Homo sapiens
Source: Probes & Drugs

Targets (5):
- L3MBTL1 (L3MBTL histone methyl-lysine binding protein 1): biochemical pActivity 4.6
- NPC1 (NPC intracellular cholesterol transporter 1): biochemical pActivity 5.4
- RAB9A (RAB9A, member RAS oncogene family): biochemical pActivity 5.4
- RORC (RAR related orphan receptor C): biochemical pActivity 5.0
- SMN1 (survival of motor neuron 1, telomeric): biochemical pActivity 4.7

Compound: WAY-349918
